Gene set: pointed
Species: Homo sapiens
Database: Harmonizome dataset GeneRIF Biological Term Annotations
Set type: biological term
Association: gene-biological term associations from literature-supported statements describing functions of genes
Measurement: association by literature curation

Genes (29):
- ABL1 (ABL proto-oncogene 1, non-receptor tyrosine kinase)
- AGER (advanced glycosylation end-product specific receptor)
- AMACR (alpha-methylacyl-CoA racemase)
- BCL2L12 (BCL2 like 12)
- CHD8 (chromodomain helicase DNA binding protein 8)
- CSNK2A1 (casein kinase 2 alpha 1)
- CSNK2B (casein kinase 2 beta)
- ELF3 (E74 like ETS transcription factor 3)
- ETV6 (ETS variant transcription factor 6)
- GABRB2 (gamma-aminobutyric acid type A receptor subunit beta2)
- GJA1 (gap junction protein alpha 1)
- HIF1A (hypoxia inducible factor 1 subunit alpha)
- HTR2A (5-hydroxytryptamine receptor 2A)
- IFNL3 (interferon lambda 3)
- KAT5 (lysine acetyltransferase 5)
- KRAS (KRas proto-oncogene, GTPase)
- MIR17 (microRNA 17)
- MIR18B (microRNA 18b)
- MST1R (macrophage stimulating 1 receptor)
- MTHFD1 (methylenetetrahydrofolate dehydrogenase, cyclohydrolase and formyltetrahydrofolate synthetase 1)
- PLD2 (phospholipase D2)
- PPP1R18 (protein phosphatase 1 regulatory subunit 18)
- PTGS2 (prostaglandin-endoperoxide synthase 2)
- RXRA (retinoid X receptor alpha)
- SLC6A1 (solute carrier family 6 member 1)
- SPDEF (SAM pointed domain containing ETS transcription factor)
- TMOD1 (tropomodulin 1)
- TMOD3 (tropomodulin 3)
- VKORC1 (vitamin K epoxide reductase complex subunit 1)
